Organism: Homo sapiens
Source: DGIdb

Targets (6):
- MAPK1 (mitogen-activated protein kinase 1): DTC
- DNTT (DNA nucleotidylexotransferase): NCI
- ERVW-4 (endogenous retrovirus group W member 4): inhibitor; ChEMBL
- HSPA4 (heat shock protein family A (Hsp70) member 4): NCI
- GNRH1 (gonadotropin releasing hormone 1): NCI
- TK2 (thymidine kinase 2): NCI

Compound: ZALCITABINE
